Hnf1b (HNF1 homeobox B)
Mus musculus, RegNetwork

Targets (11):
- Sox9 (SRY (sex determining region Y)-box 9)
- Hnf1a (HNF1 homeobox A)
- Vps33b (vacuolar protein sorting 33B)
- Umod (uromodulin)
- Ptf1a (pancreas specific transcription factor, 1a)
- Kat2b (K(lysine) acetyltransferase 2B)
- Onecut3 (one cut domain, family member 3)
- Crebbp (CREB binding protein)
- Hsf2bp (heat shock transcription factor 2 binding protein)
- Smad4 (SMAD family member 4)
- Pcbd1 (pterin 4 alpha carbinolamine dehydratase/dimerization cofactor of hepatocyte nuclear factor 1 alpha (TCF1) 1)
